negative regulation of mitochondrial ATP synthesis coupled proton transport
Sus scrofa, Gene Ontology annotations

Any process that stops, prevents or reduces the frequency, rate or extent of mitochondrial ATP synthesis coupled proton transport.

Identifier: GO:1905707
Parent terms: is a regulation of mitochondrial ATP synthesis coupled proton transport; is a negative regulation of ATP biosynthetic process
Regulates: negatively regulates proton motive force-driven mitochondrial ATP synthesis
Aspect: biological process
Evidence codes: IEA electronic annotation; ISS sequence or structural similarity

Genes annotated directly (1):
- ATP5IF1 (ATP synthase inhibitory factor subunit 1): involved in, ISS; IEA
